hydrolase activity, acting on carbon-nitrogen (but not peptide) bonds, in linear amidines
Schizosaccharomyces pombe, Gene Ontology annotations

Catalysis of the hydrolysis of any non-peptide carbon-nitrogen bond in a linear amidine, a compound of the form R-C(=NH)-NH2.

Identifier: GO:0016813
Parent terms: is a hydrolase activity, acting on carbon-nitrogen (but not peptide) bonds
Child terms with annotated genes: allantoicase activity (1); arginase activity (2); agmatinase activity (3); guanidinobutyrase activity (1)
Aspect: molecular function
Evidence codes: IEA electronic annotation

Genes annotated directly: enables, IEA (5):
- SPOM_SPAC11D3.09 (agmatinase)
- SPOM_SPBC8E4.03 (agmatinase 2)
- SPOM_SPAPB24D3.03 (agmatinase)
- aru1 (arginase Aru1)
- car1 (arginase Car1)

Further genes annotated to more specific terms (1):
- dal2 (allantoicase)
